# CARD domain binding

Organism: Homo sapiens
Source: Harmonizome dataset GO Molecular Function Annotations 2023
Set type: molecular function
Association: gene-molecular function associations from curated gene annotations
Measurement: association by literature curation

Interacting selectively and non-covalently with a CARD (N-terminal caspase recruitment) domain, a protein-protein interaction domain that belongs to the death domain-fold superfamily. These protein molecule families are similar in structure with each consisting of six or seven anti-parallel alpha-helices that form highly specific homophilic interactions between signaling partners. CARD exists in the N-terminal prodomains of several caspases and in apoptosis-regulatory proteins and mediates the assembly of CARD-containing proteins that participate in activation or suppression of CARD carrying members of the caspase family. (Gene Ontology, GO_0050700)

Genes (14):
- RIPK2 (receptor interacting serine/threonine kinase 2)
- CARD11 (caspase recruitment domain family member 11)
- CARD18 (caspase recruitment domain family member 18)
- CASP1 (caspase 1)
- IRGM (immunity related GTPase M)
- CASP4 (caspase 4)
- CARD9 (caspase recruitment domain family member 9)
- NOD2 (nucleotide binding oligomerization domain containing 2)
- MAVS (mitochondrial antiviral signaling protein)
- CARD8 (caspase recruitment domain family member 8)
- CARD16 (caspase recruitment domain family member 16)
- CARD19 (caspase recruitment domain family member 19)
- NOD1 (nucleotide binding oligomerization domain containing 1)
- CARD14 (caspase recruitment domain family member 14)

Link: http://amigo.geneontology.org/amigo/term/GO:0050700
